Set: Other hemoglobinopathies
Species: Homo sapiens
Database: Enrichr library PheWeb 2019
Set type: genes mapped to variants associated with a trait
Resource: http://pheweb.sph.umich.edu/

Genes (10):
- ABCA8 (ATP binding cassette subfamily A member 8)
- ARRDC3 (arrestin domain containing 3)
- DPT (dermatopontin)
- HCAR1 (hydroxycarboxylic acid receptor 1)
- LRATD1 (LRAT domain containing 1)
- MAST4 (microtubule associated serine/threonine kinase family member 4)
- MUC4 (mucin 4, cell surface associated)
- NRG1 (neuregulin 1)
- OR10P1 (olfactory receptor family 10 subfamily P member 1)
- OR2AP1 (olfactory receptor family 2 subfamily AP member 1)
